Compound: BMS-695735
Species: Homo sapiens
Database: Probes & Drugs

Targets (20):
- ITK (IL2 inducible T cell kinase): biochemical pActivity 6.43
- PRKCA (protein kinase C alpha): biochemical pActivity 4.96
- PRKCD (protein kinase C delta): biochemical pActivity 4.69
- MAPK14 (mitogen-activated protein kinase 14): biochemical pActivity 4.51
- EGFR (epidermal growth factor receptor): biochemical pActivity 4.68
- PDE4C (phosphodiesterase 4C): cellular pActivity 5.4
- PDE4D (phosphodiesterase 4D): cellular pActivity 5.4
- MET (MET proto-oncogene, receptor tyrosine kinase): biochemical pActivity 5.4
- PRKACB (protein kinase cAMP-activated catalytic subunit beta): biochemical pActivity 4.42
- AKT1 (AKT serine/threonine kinase 1): biochemical pActivity 4.32
- ERBB2 (erb-b2 receptor tyrosine kinase 2): biochemical pActivity 5.22
- IGF1R (insulin like growth factor 1 receptor): cellular pActivity 7.47
- PDE4A (phosphodiesterase 4A): cellular pActivity 5.4
- CYP3A4 (cytochrome P450 family 3 subfamily A member 4): biochemical pActivity 4.58
- LCK (LCK proto-oncogene, Src family tyrosine kinase): biochemical pActivity 6.85
- PTK2 (protein tyrosine kinase 2): biochemical pActivity 6.78
- CDK2AP2 (cyclin dependent kinase 2 associated protein 2): biochemical pActivity 4.23
- CYP2C19 (cytochrome P450 family 2 subfamily C member 19): biochemical pActivity 4.47
- PDE4B (phosphodiesterase 4B): cellular pActivity 5.4
- KDR (kinase insert domain receptor): biochemical pActivity 6.43
